Organism: Caenorhabditis elegans
Source: WormBase phenotype annotations

Genes whose perturbation gives this phenotype (75):
- abce-1 (ABC transporter, class E): (RNAi) WBPaper00046953
- arf-5 (ADP-ribosylation factor): (RNAi) WBPaper00046953
- C23G10.2 (RutC family protein C23G10.2): (RNAi) WBPaper00046953
- cbp-1 (Protein cbp-1): (RNAi) WBPaper00046953
- cbp-2 (histone acetyltransferase): (RNAi) WBPaper00046953
- cdc-6: (RNAi) WBPaper00046953
- cdc-73: (RNAi) WBPaper00046953
- cdk-2 (Cyclin-dependent kinase 2;cyclin-dependent kinase): (RNAi) WBPaper00046953
- ceh-44 (Homeobox protein cut-like ceh-44): (RNAi) WBPaper00046953
- cone-1 (Protein CASP): (RNAi) WBPaper00046953
- cye-1 (G1/S-specific cyclin-E): (RNAi) WBPaper00046953
- D1054.17 (ncRNA): (RNAi) WBPaper00046953
- D1054.3 (SGS domain-containing protein): (RNAi) WBPaper00046953
- D1054.5 (CBS domain-containing protein): (RNAi) WBPaper00046953
- dap-3 (Small ribosomal subunit protein mS29): (RNAi) WBPaper00046953
- ddx-23 (putative ATP-dependent RNA helicase DDX23): (RNAi) WBPaper00046953
- dhfr-1 (Putative dihydrofolate reductase): (RNAi) WBPaper00046953
- egl-18 (Putative transcription factor egl-18): (RNAi) WBPaper00046953
- eif-2alpha (Eukaryotic translation initiation factor 2 subunit 1): (RNAi) WBPaper00046953
- eif-2Bbeta (Translation initiation factor eIF2B subunit beta): (RNAi) WBPaper00046953
- eif-2Bepsilon (Translation initiation factor eIF2B subunit epsilon): (RNAi) WBPaper00046953
- eif-3.E (Eukaryotic translation initiation factor 3 subunit E): (RNAi) WBPaper00046953
- eif-3.F (Eukaryotic translation initiation factor 3 subunit F): (RNAi) WBPaper00046953
- emb-5 (Suppressor of Ty 6 homolog): (RNAi) WBPaper00046953
- F01G4.6 (Phosphate carrier protein, mitochondrial): (RNAi) WBPaper00046953
- F33D11.10 (RNA helicase): (RNAi) WBPaper00046953
- F44B9.8 (putative replication factor C subunit 5): (RNAi) WBPaper00046953
- F46H5.4 (C2 DOCK-type domain-containing protein): (RNAi) WBPaper00046953
- F53E10.1 (MOSC domain-containing protein): (RNAi) WBPaper00046953
- F58F12.1 (ATP synthase subunit delta, mitochondrial): (RNAi) WBPaper00046953
- fib-1 (rRNA 2'-O-methyltransferase fibrillarin): (RNAi) WBPaper00046953
- gad-1 (Gastrulation defective protein 1): (RNAi) WBPaper00046953
- gsk-3 (Glycogen synthase kinase-3): (RNAi) WBPaper00046953
- hlh-2 (Helix-loop-helix protein hlh-2): (RNAi) WBPaper00046953
- hmp-2 (Armadillo/beta-catenin-like repeat protein;Beta-catenin-like protein hmp-2): (RNAi) WBPaper00046953
- imb-3 (Importin N-terminal domain-containing protein): (RNAi) WBPaper00046953
- ints-9 (Beta-Casp domain-containing protein): (RNAi) WBPaper00046953
- K12C11.1 (Peptidase M24 domain-containing protein;Xaa-Pro dipeptidase): (RNAi) WBPaper00046953
- let-526 (ARID domain-containing protein): (RNAi) WBPaper00046953
- mdt-26 (TFIIS N-terminal domain-containing protein): (RNAi) WBPaper00046953
- mdt-30 (Glutamine/asparagine-rich protein mdt-30): (RNAi) WBPaper00046953
- mex-1 (C3H1-type domain-containing protein): (RNAi) WBPaper00046953
- mex-5 (Zinc finger protein mex-5): (RNAi) WBPaper00046953
- mrpl-9 (Large ribosomal subunit protein bL9m): (RNAi) WBPaper00046953
- mrps-9 (Small ribosomal subunit protein uS9m): (RNAi) WBPaper00046953
- nath-10 (RNA cytidine acetyltransferase): (RNAi) WBPaper00046953
- ndua-13 (NADH dehydrogenase): (RNAi) WBPaper00046953
- ndua-8 (NADH dehydrogenase): (RNAi) WBPaper00046953
- ndub-10 (NADH dehydrogenase): (RNAi) WBPaper00046953
- nfs-1 (cysteine desulfurase): (RNAi) WBPaper00046953
- nhr-6 (Nuclear hormone receptor family member nhr-6): (RNAi) WBPaper00046953
- nol-53 (Ribosome biogenesis protein NOP53): (RNAi) WBPaper00046953
- nol-58 (Nop domain-containing protein): (RNAi) WBPaper00046953
- nud-1 (Nuclear migration protein nudC): (RNAi) WBPaper00046953
- pcn-1 (Proliferating cell nuclear antigen): (RNAi) WBPaper00046953
- phb-1 (Mitochondrial prohibitin complex protein 1): (RNAi) WBPaper00046953
- pole-2 (putative DNA polymerase epsilon subunit 2): (RNAi) WBPaper00046953
- pop-1 (Protein pop-1): (RNAi) WBPaper00046953
- rba-1 (putative histone-binding protein rba-1): (RNAi) WBPaper00046953
- rfc-3 (Replication factor C subunit 3): (RNAi) WBPaper00046953
- rpn-5 (PCI domain-containing protein): (RNAi) WBPaper00046953
- rps-3 (Small ribosomal subunit protein uS3): (RNAi) WBPaper00046953
- rps-9 (Small ribosomal subunit protein uS4): (RNAi) WBPaper00046953
- skr-2 (Skp1-related protein): (RNAi) WBPaper00046953
- smo-1 (Small ubiquitin-related modifier): (RNAi) WBPaper00046953
- snfc-5 (SWI/SNF Subunit INI1 DNA binding domain-containing protein): (RNAi) WBPaper00046953
- sptf-3 (Specificity protein transcription factor 3): (RNAi) WBPaper00046953
- swsn-3 (HMG box domain-containing protein): (RNAi) WBPaper00046953
- tads-1 (Replication termination factor 2): (RNAi) WBPaper00046953
- tbx-33 (Putative T-box protein 33): (RNAi) WBPaper00046953
- teg-4 (Splicing factor 3B subunit 3): (RNAi) WBPaper00046953
- timm-17B.1 (putative mitochondrial import inner membrane translocase subunit tim-17B.1): (RNAi) WBPaper00046953
- ubc-9 (SUMO-conjugating enzyme UBC9): (RNAi) WBPaper00046953
- ykt-6 (synaptobrevin family protein): (RNAi) WBPaper00046953
- znf-622 (C2H2-type domain-containing protein): (RNAi) WBPaper00046953

Phenotype: variable cell division timing
Animals exhibit larger variations in cell division timing events than in controls.
Identifier: WBPhenotype:0002390
Parent terms: is a cell division variant
